Relations of Homo sapiens SLC25A26 in curated interaction databases, through Pathway Commons

SLC25A26 interacts with CD80 (BioGRID) [PMID 33961781]; CRYAA (BioGRID) [PMID 24453475]; DUSP23 (BioGRID) [PMID 27432908]; FBXO7 (BioGRID) [PMID 27503909]; MARCHF5 (BioGRID) [PMID 26813789]; SPACA1 (IntAct/BioGRID) [PMID 26186194, 28514442, 33961781].